Organism: Mus musculus
Source: Gene Ontology annotations
Aspect: molecular function
Evidence codes: IEA electronic annotation

Genes annotated directly: enables, IEA (6):
- Rabggta (Rab geranylgeranyl transferase, a subunit)
- Fnta (farnesyltransferase, CAAX box, alpha)
- Ptar1
- Pggt1b (protein geranylgeranyltransferase type I, beta subunit)
- Fntb (farnesyltransferase, CAAX box, beta)
- Rabggtb (Rab geranylgeranyl transferase, b subunit)

GO term: protein prenyltransferase activity
Catalysis of the covalent addition of an isoprenoid group such as a farnesyl or geranylgeranyl group via thioether linkages to a cysteine residue in a protein.
Identifier: GO:0008318
Parent terms: is a prenyltransferase activity; is a catalytic activity, acting on a protein
Child terms with annotated genes: protein farnesyltransferase activity (2); protein geranylgeranyltransferase activity (5)
